# hematopoietic cell

Organism: Danio rerio
Source: ZFIN single-gene phenotypes, by affected structure or process
Aspect: zebrafish anatomy
Further genes annotated only to more specific terms: 652

A cell of a  hematopoietic lineage.

Genes whose perturbation gives this phenotype (9):
- bcl11ba (BCL11 transcription factor B a): (increased distribution) WT + MO1-bcl11ba ZDB-PUB-161215-12
- cdx4 (caudal type homeobox 4): (decreased amount) sd2Tg + MO1-cdx4 ZDB-PUB-160603-3
- cul4a (cullin 4A): (decreased amount) cul4a<zf3203/zf3203> ZDB-PUB-190519-3; (decreased distribution) cul4a<zf3203/zf3203> ZDB-PUB-190519-3; (decreased amount) WT + MO2-cul4a ZDB-PUB-190519-3; 1 more
- cul4b (cullin 4B): (decreased distribution) cul4b<zf3204/zf3204> ZDB-PUB-190519-3; (decreased amount) cul4b<zf3204/zf3204> ZDB-PUB-190519-3
- fer (fer tyrosine kinase): (increased amount) sd2Tg; y7Tg + MO3-fer ZDB-PUB-171124-4; (blood circulation decreased occurrence) sd2Tg; y7Tg + MO3-fer ZDB-PUB-171124-4
- fsd1 (fibronectin type III and SPRY domain containing 1): (decreased amount) ioz1Tg; pku6Tg + MO1-fsd1 ZDB-PUB-190425-9
- irf8 (interferon regulatory factor 8): (absent) irf8<st95/st95> ZDB-PUB-221027-5
- klf9 (KLF transcription factor 9): (decreased amount) sd2Tg + MO1-klf9 ZDB-PUB-171004-6
- runx1 (RUNX family transcription factor 1): (increased amount) runx1<hg96/hg96>; la2Tg/la2Tg; sd2Tg/sd2Tg ZDB-PUB-210908-15

Identifier: ZFA:0005830
Synonyms: haematopoietic cell; hemopoietic cell
Parent terms: is a cell
Child terms with annotated genes: common myeloid progenitor (15); common lymphoid progenitor (3); blood cell (323); granulocyte monocyte progenitor cell (3); leukocyte (336); myeloid cell (270); hematopoietic multipotent progenitor cell (53); lymphoid progenitor cell (14); myeloid lineage restricted progenitor cell (33)
